Organism: Nakaseomyces glabratus CBS 138
Source: Gene Ontology annotations
Aspect: cellular component
Evidence codes: IEA electronic annotation

Genes annotated directly (1):
- CAGL0H03355g: part of, IEA

GO term: exodeoxyribonuclease VII complex
An enzyme complex that catalyzes exonucleolytic cleavage in either 5' to 3' or 3' to 5' direction to yield nucleoside 5'-phosphates; it prefers single-stranded DNA.
Identifier: GO:0009318
Parent terms: is a intracellular protein-containing complex; is a catalytic complex
